Set: zfyve26
Organism: Homo sapiens
Source: Harmonizome dataset GeneRIF Biological Term Annotations
Set type: biological term
Association: gene-biological term associations from literature-supported statements describing functions of genes
Measurement: association by literature curation
zinc finger, FYVE domain containing 26. This gene encodes a protein which contains a FYVE zinc finger binding domain. The presence of this domain is thought to target these proteins to membrane lipids through interaction with phospholipids in the membrane. Mutations in this gene are associated with autosomal recessive spastic paraplegia-15. [provided by RefSeq, Oct 2008] (NCBI Entrez Gene Database, 23503)

Genes (3):
NUP214, SPG11, ZFYVE26
